Organism: Homo sapiens
Source: Enrichr library Rare Diseases GeneRIF Gene Lists
Set type: genes associated with a disease
Resource: https://www.ncbi.nlm.nih.gov/gene/about-generif

Genes (14):
AGTR1 AKR1C3 AR C4A CYP11B2 CYP21A1P CYP21A2 CYP2C19 IGF1 IGFBP3 LEP MC2R NR1I3 VDR

Gene set: Late-onset congenital adrenal hyperplasia
